Relations of Homo sapiens ZNF441 in curated interaction databases, through Pathway Commons

ZNF441 interacts with CYSRT1 (IntAct/BioGRID) [PMID 32296183]; DVL3 (IntAct/BioGRID) [PMID 32296183]; EPHA1 (IntAct) [PMID 31413325]; MDFI (IntAct/BioGRID) [PMID 32296183]; PCSK6 (IntAct/BioGRID) [PMID 32296183]; SPRY1 (IntAct/BioGRID) [PMID 32296183]; STX1A (IntAct/BioGRID) [PMID 32296183]; TEX48 (IntAct/BioGRID) [PMID 32296183]; YPEL3 (BioGRID) [PMID 32296183].